Organism: Mus musculus
Source: miEAA, GO Annotations indirect mature

microRNAs (82):
- mmu-miR-203-3p
- mmu-miR-329-3p
- mmu-miR-30e-5p
- mmu-miR-203-5p
- mmu-miR-3065-5p
- mmu-miR-467f
- mmu-miR-29b-1-5p
- mmu-miR-680
- mmu-miR-3971
- mmu-miR-434-3p
- mmu-miR-344d-3p
- mmu-miR-450b-5p
- mmu-miR-687
- mmu-miR-425-5p
- mmu-miR-410-3p
- mmu-miR-7042-3p
- mmu-miR-690
- mmu-miR-297a-5p
- mmu-miR-546
- mmu-miR-705
- mmu-miR-1958
- mmu-miR-126a-3p
- mmu-miR-143-5p
- mmu-miR-1948-3p
- mmu-miR-1195
- mmu-miR-1191a
- mmu-miR-185-5p
- mmu-miR-713
- mmu-miR-362-5p
- mmu-miR-3078-5p
- mmu-miR-376b-3p
- mmu-miR-5119
- mmu-miR-124-3p
- mmu-miR-344e-3p
- mmu-miR-6945-3p
- mmu-miR-384-3p
- mmu-miR-145a-5p
- mmu-miR-6951-5p
- mmu-miR-324-3p
- mmu-miR-694
- mmu-miR-7648-5p
- mmu-miR-7b-5p
- mmu-miR-7013-3p
- mmu-miR-466f-3p
- mmu-miR-374b-5p
- mmu-miR-671-3p
- mmu-miR-34a-5p
- mmu-miR-7217-5p
- mmu-miR-511-5p
- mmu-let-7a-5p
- mmu-miR-3067-5p
- mmu-miR-208b-3p
- mmu-miR-466q
- mmu-miR-26a-5p
- mmu-miR-7233-3p
- mmu-miR-1929-5p
- mmu-miR-10b-5p
- mmu-miR-208a-3p
- mmu-miR-129-5p
- mmu-miR-499-5p
- mmu-miR-20a-5p
- mmu-miR-362-3p
- mmu-miR-669c-3p
- mmu-miR-124-5p
- mmu-miR-6927-3p
- mmu-miR-24-3p
- mmu-miR-1903
- mmu-miR-200a-3p
- mmu-miR-7035-3p
- mmu-miR-34b-3p
- mmu-miR-34a-3p
- mmu-miR-3963
- mmu-miR-3089-5p
- mmu-miR-3572-3p
- mmu-miR-7026-5p
- mmu-miR-5046
- mmu-miR-1264-3p
- mmu-miR-9-5p
- mmu-miR-3061-3p
- mmu-miR-369-3p
- mmu-miR-181a-5p
- mmu-miR-92a-3p

microRNA set: proximal/distal pattern formation (GO:0009954)
